budding: abnormal
Candida albicans SC5314, Candida Genome Database phenotype annotations

The formation of a bud, which develops into a daughter cell during asexual reproduction.

Genes whose perturbation gives this phenotype (1):
- YPK1: null, homozygous diploid, classical genetics, lacks actin polarization to buds and lacks actin cables in mother cells PMID:37561787
